Organism: Homo sapiens
Source: Probes & Drugs

Targets (7):
- ALDH1A1 (aldehyde dehydrogenase 1 family member A1): biochemical pActivity 4.4
- ALOX12 (arachidonate 12-lipoxygenase, 12S type): biochemical pActivity 4.9
- HPGD (15-hydroxyprostaglandin dehydrogenase): biochemical pActivity 4.85
- KDM4E (lysine demethylase 4E): biochemical pActivity 4.45
- NPC1 (NPC intracellular cholesterol transporter 1): biochemical pActivity 6.25
- RAB9A (RAB9A, member RAS oncogene family): biochemical pActivity 5.95
- SMN1 (survival of motor neuron 1, telomeric): biochemical pActivity 4.95

Compound: PD230561
